GO term: cyclin A2-CDK2 complex
Species: Homo sapiens
Database: Gene Ontology annotations
Description: A protein complex consisting of cyclin A2 and cyclin-dependent kinase 2 (CDK2). Cyclins are characterized by periodicity in protein abundance throughout the cell cycle. Cyclin-dependent kinases represent a family of serine/threonine protein kinases that become active upon binding to a cyclin regulatory partner.
Identifier: GO:0097124
Parent terms: is a cyclin-dependent protein kinase holoenzyme complex
Aspect: cellular component
Evidence codes: IBA biological aspect of ancestor; IDA direct assay; IEA electronic annotation; IPI physical interaction

Genes annotated directly (3):
- CCNA1 (cyclin A1): part of, IBA
- CCNA2 (cyclin A2): part of, IDA PMID:11746698; IPI PMID:12244298; IDA PMID:1312467; IDA PMID:15024385; 3 more
- CDK2 (cyclin dependent kinase 2): part of, IDA PMID:11746698; IPI PMID:12244298; IDA PMID:1312467; IDA PMID:15024385; 3 more
